Gene list: PC(18:0/18:3(9Z,12Z,15Z))
Species: Homo sapiens
Database: Harmonizome dataset HMDB Metabolites of Enzymes
Description: A 1,2-diacyl-sn-glycero-3-phosphocholine in which the two acyl substituents at positions 1 and 2 are specified as stearoyl and alpha-linolenoyl respectively. (Chemical Entities of Biological Interest Ontology, CHEBI_78022)
Link: http://www.hmdb.ca/metabolites/HMDB08041
Set type: metabolite
Association: protein-metabolite associations by manual literature curation
Measurement: association by literature curation

Genes (77):
- PLA2G3 (phospholipase A2 group III)
- PLD2 (phospholipase D2)
- PLA2G2C (phospholipase A2 group IIC)
- PCYT1A (phosphate cytidylyltransferase 1A, choline)
- PLD4 (phospholipase D family member 4)
- ATP10A (ATPase phospholipid transporting 10A (putative))
- LPCAT3 (lysophosphatidylcholine acyltransferase 3)
- ATP10D (ATPase phospholipid transporting 10D (putative))
- SCGB1A1 (secretoglobin family 1A member 1)
- PLA2G2D (phospholipase A2 group IID)
- PLCD3 (phospholipase C delta 3)
- PLSCR3 (phospholipid scramblase 3)
- PEBP4 (phosphatidylethanolamine binding protein 4)
- PLA2G4F (phospholipase A2 group IVF)
- LYPLA1 (lysophospholipase 1)
- LPCAT2 (lysophosphatidylcholine acyltransferase 2)
- PITPNB (phosphatidylinositol transfer protein beta)
- PLA2G10 (phospholipase A2 group X)
- PTDSS1 (phosphatidylserine synthase 1)
- ATP8B1 (ATPase phospholipid transporting 8B1)
- PLSCR1 (phospholipid scramblase 1)
- CHPT1 (choline phosphotransferase 1)
- LYPLA2 (lysophospholipase 2)
- MOGAT2 (monoacylglycerol O-acyltransferase 2)
- ATP8B4 (ATPase phospholipid transporting 8B4 (putative))
- PITPNA (phosphatidylinositol transfer protein alpha)
- PLSCR2 (phospholipid scramblase 2)
- PLA2G4E (phospholipase A2 group IVE)
- ATP11A (ATPase phospholipid transporting 11A)
- SGMS1 (sphingomyelin synthase 1)
- PLA2G4C (phospholipase A2 group IVC)
- PLA2G4D (phospholipase A2 group IVD)
- PITPNM2 (phosphatidylinositol transfer protein membrane associated 2)
- CHKA (choline kinase alpha)
- PEBP1 (phosphatidylethanolamine binding protein 1)
- SGMS2 (sphingomyelin synthase 2)
- PLA2G12A (phospholipase A2 group XIIA)
- ATP10B (ATPase phospholipid transporting 10B (putative))
- LPCAT1 (lysophosphatidylcholine acyltransferase 1)
- PITPNM1 (phosphatidylinositol transfer protein membrane associated 1)
- ATP9A (ATPase phospholipid transporting 9A)
- PLA2G2F (phospholipase A2 group IIF)
- PLA2G1B (phospholipase A2 group IB)
- PLD6 (phospholipase D family member 6)
- PLA2G4A (phospholipase A2 group IVA)
- CLC (Charcot-Leyden crystal galectin)
- PLA2G5 (phospholipase A2 group V)
- PLA2G6 (phospholipase A2 group VI)
- PCYT1B (phosphate cytidylyltransferase 1B, choline)
- ARFGAP1 (ARF GTPase activating protein 1)
- PLTP (phospholipid transfer protein)
- LCAT (lecithin-cholesterol acyltransferase)
- PEMT (phosphatidylethanolamine N-methyltransferase)
- PLSCR5 (phospholipid scramblase family member 5)
- PLA2G4B (phospholipase A2 group IVB)
- PITPNM3 (PITPNM family member 3)
- PLD1 (phospholipase D1)
- ATP11B (ATPase phospholipid transporting 11B (putative))
- PLSCR4 (phospholipid scramblase 4)
- ATP8A2 (ATPase phospholipid transporting 8A2)
- PLB1 (phospholipase B1)
- ATP8B2 (ATPase phospholipid transporting 8B2)
- PLA2G12B (phospholipase A2 group XIIB)
- PLA2G15 (phospholipase A2 group XV)
- BDH1 (3-hydroxybutyrate dehydrogenase 1)
- APOA5 (apolipoprotein A5)
- PLD3 (phospholipase D family member 3)
- PLA2G2A (phospholipase A2 group IIA)
- CEPT1 (choline/ethanolamine phosphotransferase 1)
- PLA2G2E (phospholipase A2 group IIE)
- ATP8B3 (ATPase phospholipid transporting 8B3)
- PNPLA6 (patatin like domain 6, lysophospholipase)
- LRAT (lecithin retinol acyltransferase)
- ATP11C (ATPase phospholipid transporting 11C (ATP11C blood group))
- PCTP (phosphatidylcholine transfer protein)
- ATP8A1 (ATPase phospholipid transporting 8A1)
- ABCB4 (ATP binding cassette subfamily B member 4)
